Organism: Homo sapiens
Source: miEAA, miRPathDB GO Biological process mature

microRNAs (1):
hsa-miR-4318

microRNA set: inner cell mass cell proliferation
